Phenotype: dilated renal tubule
Species: Mus musculus
Database: Mouse Genome Informatics, Mammalian Phenotype annotations of single-gene genotypes
Description: stretched or widened aperture of the luminal space of one or more of the loops of Henle, proximal convoluted tubules or distal convoluted tubules
Identifier: MP:0002705
Synonyms: dilated renal tubules; renal tubule dilation; renal tubule ectasia
Parent terms: is a abnormal renal tubule morphology
Child terms with annotated genes: dilated proximal convoluted tubule (24); dilated distal convoluted tubule (7)

Genes whose perturbation gives this phenotype (93):
- a (nonagouti): A<y>/a PMID:5468422
- Actn4 (actinin alpha 4): Actn4<tm1Mrpk>/Actn4<tm1Mrpk> PMID:12782671
- Agt (angiotensinogen): Agt<tm1Ii>/Agt<tm1Ii> PMID:8675666
- Alms1 (ALMS1, centrosome and basal body associated): Alms1<L2131X>/Alms1<L2131X> PMID:17206865
- Aprt (adenine phosphoribosyl transferase): Aprt<tm1Jat>/Aprt<tm1Jat> PMID:8643571; Aprt<tm1Dwm>/Aprt<tm1Dwm> PMID:8864750
- Aqp2 (aquaporin 2): Aqp2<tm1.1Ask>/Aqp2<tm1.1Ask> PMID:11035038
- Arhgdia (Rho GDP dissociation inhibitor alpha): Arhgdia<tm1Ytk>/Arhgdia<tm1Ytk> PMID:10498891
- Arl3 (ADP-ribosylation factor-like 3): Arl3<Gt(OST263303)Lex>/Arl3<Gt(OST263303)Lex> PMID:16565502
- b2b2966Clo: b2b2966Clo/b2b2966Clo
- Bag6 (BCL2-associated athanogene 6): Bag6<tm1Pmc>/Bag6<tm1Pmc> PMID:16287848
- Bcl2 (B cell leukemia/lymphoma 2): Bcl2<tm1Dlo>/Bcl2<tm1Dlo> PMID:8170972
- Bcl2l11 (BCL2 like 11): Bcl2l11<tm1.1Ast>/Bcl2l11<tm1.1Ast> PMID:10576740
- bd (bradypneic): bd/bd PMID:893991
- Bdkrb2 (bradykinin receptor, beta 2): Bdkrb2<tm1Jfh>/Bdkrb2<tm1Jfh> PMID:11015607
- bh (brain hernia): bh/bh
- Br (brachyrrhine): Br/Br PMID:11511678
- Cd151 (CD151 antigen): Cd151<tm1Lka>/Cd151<tm1Lka> PMID:18787104
- Col4a4 (collagen, type IV, alpha 4): Col4a4<m1Btlr>/Col4a4<m1Btlr> PMID:21196518; Col4a4<bwk>/Col4a4<bwk> PMID:24522496; Col4a4<m1H>/Col4a4<m1H> PMID:31892712
- Col4a5 (collagen, type IV, alpha 5): Col4a5<tm1Yseg>/Y PMID:15153557
- Cplane1 (ciliogenesis and planar polarity effector 1): Cplane1<b2b012Clo>/Cplane1<b2b012Clo> PMID:25877302
- Crb3 (crumbs family member 3): Crb3<tm1.2Bmar>/Crb3<tm1.2Bmar> PMID:24164893
- Crim1 (cysteine rich transmembrane BMP regulator 1): Crim1<Gt(KST264)Byg>/Crim1<Gt(KST264)Byg> PMID:17460146; Crim1<Gt(KST264)Byg>/Crim1<+> PMID:17460146
- Cyp24a1 (cytochrome P450, family 24, subfamily a, polypeptide 1): Cyp24a1<tm1Star>/Cyp24a1<tm1Star> PMID:10875271
- Dchs1 (dachsous cadherin related 1): Dchs1<tm1.2Irv>/Dchs1<tm1.2Irv> PMID:21303848
- Dcn (decorin): Dcn<tm1Ioz>/Dcn<tm1Ioz> PMID:11891213
- Ercc1 (excision repair cross-complementing rodent repair deficiency, complementation group 1): Ercc1<tm2Jhjh>/Ercc1<tm2Jhjh> PMID:9197240
- Fah (fumarylacetoacetate hydrolase): Fah<tm1Mgo>/Fah<tm1Mgo> PMID:10518553
- Fam20a (FAM20A, golgi associated secretory pathway pseudokinase): Fam20a<tm1Lex>/Fam20a<tm1Lex> PMID:22732358
- Fan1 (FANCD2/FANCI-associated nuclease 1): Fan1<tm1.1Jrou>/Fan1<tm1.1Jrou> PMID:26980188
- G6pc1 (glucose-6-phosphatase catalytic subunit 1): G6pc1<tm1Jyc>/G6pc1<tm1Jyc> PMID:8640227
- Glis2 (GLIS family zinc finger 2): Glis2<tm1Amj>/Glis2<tm1Amj> PMID:18227149
- Glis3 (GLIS family zinc finger 3): Glis3<tm1Amj>/Glis3<tm1Amj> PMID:19273592
- Gne (glucosamine (UDP-N-acetyl)-2-epimerase/N-acetylmannosamine kinase): Gne<tm1Dar>/Gne<tm1Dar> PMID:17549255; Gne<tm1.1Masn>/Gne<tm1.1Masn> PMID:22253810
- Gpc3 (glypican 3): Gpc3<tm1Arge>/Y PMID:11846487
- Grn (granulin): Grn<tm1.1Aidi>/Grn<tm1.1Aidi> PMID:30271659
- Hells (helicase, lymphoid specific): Hells<tm1Kmu>/Hells<tm1Kmu> PMID:11325543; Hells<tm1Rarc>/Hells<tm1Rarc> PMID:15105378
- Hoxd (homeobox D cluster): Hoxd<tm21(Hoxd11)Ddu>/Hoxd<tm21(Hoxd11)Ddu> PMID:18159948; Hoxd<tm21(Hoxd11)Ddu>/Hoxd<+> PMID:18159948
- Hspa5 (heat shock protein family A (Hsp70) member 5): Hspa5<tm1Aoe>/Hspa5<+> PMID:18158912
- Invs (inversin): Invs<inv>/Invs<inv> PMID:15213262
- Lama5 (laminin, alpha 5): Lama5<tm3Jhm>/Lama5<tm3Jhm> PMID:16790509; Lama5<b2b2966.1Clo>/Lama5<b2b2966.1Clo>
- Lgr4 (leucine-rich repeat-containing G protein-coupled receptor 4): Lgr4<tm1.1(cre/ERT2)Npa>/Lgr4<tm1.1(cre/ERT2)Npa> PMID:24680895
- Limk2 (LIM domain kinase 2): Limk2<tm1.1Tnak>/Limk2<tm1.1Tnak> PMID:11784110
- Lin7c (lin-7 homolog C, crumbs cell polarity complex component): Lin7c<tm1Dsb>/Lin7c<tm1Dsb> PMID:17923534
- Lrrk2 (leucine-rich repeat kinase 2): Lrrk2<tm1.2Npa>/Lrrk2<tm1.2Npa> PMID:21828077; Lrrk2<tm2.1Npa>/Lrrk2<tm2.1Npa> PMID:21828077
- Ltbp1 (latent transforming growth factor beta binding protein 1): Ltbp1<b2b1000Clo>/Ltbp1<b2b1000Clo>
- Lzts2 (leucine zipper, putative tumor suppressor 2): Lzts2<tm1.1Zsu>/Lzts2<tm1.1Zsu> PMID:21949185
- Maf (MAF bZIP transcription factor): Maf<Ofl>/Maf<Ofl> PMID:12620964
- Mitf (melanogenesis associated transcription factor): Mitf<Tg(Tff3-Tmem207)2Tamo>/Mitf<+> PMID:28666097
- Mocos (molybdenum cofactor sulfurase): Mocos<em2(IMPC)Ics>/Mocos<em2(IMPC)Ics> PMID:35372998
- mpc87H: mpc87H/mpc87H PMID:27534441
- Mpv17 (MpV17 mitochondrial inner membrane protein): Mpv17/Mpv17 PMID:1696177
- Mtss1 (MTSS I-BAR domain containing 1): Mtss1<tm1Pla>/Mtss1<tm1Pla> PMID:21406566
- Myo9a (myosin IXa): Myo9a<em1Atuf>/Myo9a<em1Atuf> PMID:33412162
- Nfat5 (nuclear factor of activated T cells 5): Nfat5<tm1Rao>/Nfat5<tm1Rao> PMID:14983020
- Nfia (nuclear factor I/A): Nfia<tm1Rmg>/Nfia<tm1Rmg> PMID:17530927
- Nos3 (nitric oxide synthase 3, endothelial cell): Nos3<tm1Unc>/Nos3<tm1Unc> PMID:19036847
- Nphp3 (nephronophthisis 3 (adolescent)): Nphp3<pcy>/Nphp3<tm1Cbe> PMID:18371931
- Nphs1 (nephrosis 1, nephrin): Nphs1<Gt(pT1Betageo)1Ruiz>/Nphs1<Gt(pT1Betageo)1Ruiz> PMID:12039988; Nphs1<tm1Rkl>/Nphs1<tm1Rkl> PMID:12039968
- Nphs2 (nephrosis 2, podocin): Nphs2<tm2.1Antc>/Nphs2<tm2.1Antc> PMID:18288100
- Pcsk2 (proprotein convertase subtilisin/kexin type 2): Pcsk2<tm1Dfs>/Pcsk2<tm1Dfs> PMID:24456331
- Pdss2 (prenyl (solanesyl) diphosphate synthase, subunit 2): Pdss2<kd>/Pdss2<kd> PMID:5098070; Pdss2<kd>/Pdss2<kd> PMID:15200409
- Pja2 (praja ring finger ubiquitin ligase 2): Pja2<tm1.2Afel>/Pja2<tm1.2Afel> PMID:38379085
- Pkd1 (polycystin 1, transient receptor potential channel interacting): Pkd1<tm1Jzh>/Pkd1<+> PMID:9988265; Pkd1<tm1Bdgz>/Pkd1<+> PMID:17928412; Pkd1<tm1.1Fqi>/Pkd1<tm1.1Fqi> PMID:18003909
- Pkd2 (polycystin 2, transient receptor potential cation channel): Pkd2<tm1Gwu>/Pkd2<tm1Gwu> PMID:18782757
- Pkhd1 (polycystic kidney and hepatic disease 1): Pkhd1<tm1.1Ggg>/Pkhd1<tm1.1Ggg> PMID:17575307; Pkhd1<tm1Gwu>/Pkhd1<tm1Gwu> PMID:18235088; Pkhd1<tm1Sswi>/Pkhd1<tm1Sswi> PMID:18286309
- Prickle1 (prickle planar cell polarity protein 1): Prickle1<tm1.2Asw>/Prickle1<tm1.2Asw> PMID:25190059
- Ptgs2 (prostaglandin-endoperoxide synthase 2): Ptgs2<tm1Unc>/Ptgs2<tm1Unc> PMID:8521477; Ptgs2<tm1Jed>/Ptgs2<tm1Jed> PMID:11115063; Ptgs2<tm1Unc>/Ptgs2<tm1Unc> PMID:11115063
- Ren1 (renin 1 structural): Ren1<tm3Gom>/Ren1<tm3Gom> PMID:14563659
- Ret (ret proto-oncogene): Ret<tm1Cos>/Ret<tm1Cos> PMID:7595168
- Rrm2b (ribonucleotide reductase M2 B (TP53 inducible)): Rrm2b<tm1Ynak>/Rrm2b<tm1Ynak> PMID:12858174; Rrm2b<Gt(OST85254)Lex>/Rrm2b<Gt(OST85254)Lex> PMID:15723268
- Sall1 (spalt like transcription factor 1): Sall1<tm1Mrau>/Sall1<+> PMID:12915476
- Sdc4 (syndecan 4): Sdc4<tm1Tmu>/Sdc4<tm1Tmu> PMID:11304570
- Sdccag8 (serologically defined colon cancer antigen 8): Sdccag8<Gt(OST40418)Lex>/Sdccag8<Gt(OST40418)Lex> PMID:24722439
- Slc2a9 (solute carrier family 2 (facilitated glucose transporter), member 9): Slc2a9<tm1.2Thor>/Slc2a9<tm1.2Thor> PMID:19706426
- Slc3a1 (solute carrier family 3, member 1): Slc3a1<pbl>/Slc3a1<pbl> PMID:12923163
- Slc4a4 (solute carrier family 4 (anion exchanger), member 4): Slc4a4<tm1.1Slin>/Slc4a4<tm1.1Slin> PMID:21228764
- Slc7a7 (solute carrier family 7 (cationic amino acid transporter, y+ system), member 7): Slc7a7<em1Lbu>/Slc7a7<em1Lbu> PMID:32504080
- Slc7a9 (solute carrier family 7 (cationic amino acid transporter, y+ system), member 9): Slc7a9<tm1Nune>/Slc7a9<tm1Nune> PMID:12915471
- Spp1 (secreted phosphoprotein 1): Spp1<tm1Rit>/Spp1<tm1Rit> PMID:10411681
- Sugct (succinyl-CoA glutarate-CoA transferase): Sugct<tm1.2Kald>/Sugct<tm1.2Kald> PMID:31722069
- Tfap2b (transcription factor AP-2 beta): Tfap2b<em1Fenli>/Tfap2b<em1Fenli> PMID:29804851
- Tfcp2l1 (transcription factor CP2-like 1): Tfcp2l1<Gt(pLSABetageo)1Sjt>/Tfcp2l1<Gt(pLSABetageo)1Sjt> PMID:15778975
- Tgfb2 (transforming growth factor, beta 2): Tgfb2<tm1Doe>/Tgfb2<tm1Doe> PMID:9217007
- Tlr4 (toll-like receptor 4): Tlr4<tm1Aki>/Tlr4<tm1Aki> PMID:18974879
- Tns2 (tensin 2): Tns2<nph>/Tns2<nph> PMID:2523501
- Trpv5 (transient receptor potential cation channel, subfamily V, member 5): Trpv5<Hcalc1>/Trpv5<+> PMID:23383183; Trpv5<Hcalc1>/Trpv5<Hcalc1> PMID:23383183
- Ttc8 (tetratricopeptide repeat domain 8): Ttc8<tm1Reed>/Ttc8<tm1Reed> PMID:21646512
- Uox (urate oxidase): Uox<tm1Bay>/Uox<tm1Bay> PMID:8290593; Uox<in>/Uox<in> PMID:11474184; Uox<em1Cli>/Uox<em1Cli> PMID:28729031
- Wnt9b (WNT family member 9B): Wnt9b<tm1Amc>/Wnt9b<tm1Amc> PMID:19543268
- Wt1 (WT1 transcription factor): Wt1<tm2Hst>/Wt1<+> PMID:10077614
- Wwtr1 (WW domain containing transcription regulator 1): Wwtr1<tm1Whun>/Wwtr1<tm1Whun> PMID:17251353
- Xdh (xanthine dehydrogenase): Xdh<tm1Fink>/Xdh<tm1Fink> PMID:15528468; Xdh<renf>/Xdh<renf> PMID:23024809
- Xylt2 (xylosyltransferase II): Xylt2<tm1Meh>/Xylt2<tm1Meh> PMID:17517600

Further genes annotated to more specific terms (14):
- Pmm2 (phosphomannomutase 2)
- Fgfr2 (fibroblast growth factor receptor 2)
- Clcnkb (chloride channel, voltage-sensitive Kb)
- Ift88 (intraflagellar transport 88)
- Tns1 (tensin 1)
- Kirrel1 (kirre like nephrin family adhesion molecule 1)
- Vegfa (vascular endothelial growth factor A)
- Gadd45a (growth arrest and DNA-damage-inducible 45 alpha)
- Col4a1 (collagen, type IV, alpha 1)
- Hsd11b2 (hydroxysteroid 11-beta dehydrogenase 2)
- Nek8 (NIMA (never in mitosis gene a)-related expressed kinase 8)
- Cdh4 (cadherin 4)
- Arhgap35 (Rho GTPase activating protein 35)
- Dzip1l (DAZ interacting protein 1-like)
